Cell type: Cancer cell, Undefined, Giant Cell Tumor (circulating)
Species: Homo sapiens
Database: CellMarker 2.0
Cell Ontology: CL:0001064
Papers: TRAIL-R1 as a novel surface marker for circulating giant cell tumor of bone. Oncotarget 2017 (PMID 28881598)
Tissue: Undefined
Condition: Giant Cell Tumor (circulating)

Marker genes (1):
- TRAIL-R1: experiment (PMID 28881598)
